Organism: Homo sapiens
Source: miEAA, miRTarBase mature

microRNAs (14):
hsa-miR-1236-3p, hsa-miR-1238-3p, hsa-miR-2355-3p, hsa-miR-3909, hsa-miR-4691-5p, hsa-miR-5193, hsa-miR-660-3p, hsa-miR-670-3p, hsa-miR-6749-3p, hsa-miR-676-3p, hsa-miR-6792-3p, hsa-miR-6852-3p, hsa-miR-6881-3p, hsa-miR-877-3p

microRNA set: ATP2B3
